CSRNP2 (cysteine and serine rich nuclear protein 2)
Homo sapiens, ChEA3, ARCHS4 co-expression library

Content: the 300 genes whose expression follows the factor's most closely across public RNA-seq samples

Co-expressed genes (300):
SEPTIN3, KIF3C, RBFOX2, GDI1, KCNA1, NCAM1, YWHAG, SPTAN1, DPYSL3, NSG2, OLFM1, CAMSAP2, CRMP1, DCLK1, ATP9A, ARHGAP21, KIF1B, MARCKSL1, GNB1, FAM168A, NPIPA8, AGAP1, CLASP2, NLGN2, FAM219A,
MAP2, PHF13, CLIP3, PAFAH1B1, CDK5R1, MTCL2, PTPRD, KIAA1549L, KIF5C, MAPT, GABRA1, SV2A, SCN3B, APP, KALRN, SLC16A6P1, RAB6B, ATN1, BRINP2, RTN4, PRRC2B, ANK2, ARIH1, FAM131B, ADGRL1,
CELF3, CDC42BPB, ARHGAP35, BASP1, CHL1, B4GALNT4, SCRN1, ADCY1, TUBB2B, RIPOR1, SNAP25, CLSTN1, DMXL2, ELAVL2, KIDINS220, DCLK2, NDRG4, RUFY3, DYNLL2, BMPR2, TNPO2, INA, TMEM178A, CELSR3, DYNC1H1,
CAMSAP1, KCNH3, NMNAT2, TUBB3, TAOK2, SBF1, GSK3B, CTIF, GPRASP2, FAM168B, SYT11, ENO2, NREP, GTF2IP4, DCHS1, TRIM2, SPIN1, FNBP1L, PSD3, NCS1, RAB11FIP3, TCAF1, SGIP1, PTPRS, KIF1A,
RTN1, RUSC2, MAPK8IP1, UCHL1, TTC3, MAP4K4, STXBP1, NDUFA5P4, EPB41L1, APC2, RNF112, ZBTB18, PIANP, BRSK2, MEGF8, NRXN2, DPYSL5, TUBB2A, NEO1, BRSK1, CEP170, RIMS3, SCAMP5, GABBR1, MAP6,
CACNG7, CADM4, MAP4, CNTFR, SNAP91, SORCS3, STMN4, CELF2, DAB2IP, TUBA1A, NDFIP1, TTLL7, DIRAS1, AP2B1, NYAP1, GNAO1, GPRIN1, STMN3, PPFIA2, REEP1, MATCAP1, PLPPR2, TMEM59L, ADAM23, PANK3,
ATP8A2, MAP1B, WDFY3, DCTN1, CORO2B, RAB3A, ARHGEF17, PPFIA3, JPH4, TMEM178B, SYNGAP1, KCNQ2, PIP5K1C, TMEM132A, MAPRE3, ARNT2, ACAP3, MAST2, APLP1, IGSF3, SLC35E2B, PODXL2, PPP2R5B, DLG2, DMPK,
DPYSL4, AHCYP8, CLCN4, SREBF2, GAP43, ATP2B2, PNMA1, MLLT1, FAM171A2, CNTNAP4, APBB1, ACVR1B, CLIP2, NFE2L1, SERF2, PAK3, TANC2, TUB, NFASC, PIP4K2B, ZNF423, CHRNB2, RBFOX1, ABI2, CSRNP3,
PNMA2, VAMP8, DBN1, STMN2, RIMS4, ATXN7L3, CTNND2, NAP1L2, CDK5R2, TMOD2, AFAP1, PLXNA4, CACNA2D1, MN1, EBF3, ROBO1, TRIO, TAGLN3, RTL6, FSCN1, LMTK3, DLG4, AUTS2, ENC1, LINGO1,
DLGAP4, WDR47, PEG10, L1CAM, KIF21B, RASAL2, APBA1, SEZ6L2, KIAA0408, B2M, PTOV1, MAPK8, LONRF2, SULT4A1, ARHGEF7, CADM3, TMEFF1, EIF4G2, ADGRL3, KLC2, KIAA1549, KLC1, SLC12A5, PLCG1, PKIA,
EFNB2, MYO5A, ELOCP4, NMTRS-TGA3-1, IGHD1-1, IGHD1-14, IGHD1-20, IGHD1-26, IGHD1-7, IGHD1OR15-1A, IGHD1OR15-1B, IGHD2-21, IGHD4-11, IGHD4-17, IGHD4-23, IGHD4-4, IGHD4OR15-4A, IGHD4OR15-4B, IGHD5-12, IGHD5-18, IGHD5-24, IGHD5-5, IGHD5OR15-5A, IGHD5OR15-5B, IGHD6-13,
IGHD6-19, IGHD6-25, IGHD6-6, IGHD7-27, IGHVIII-22-2, TRBD1, TRDD1, TRDD2, TRDD3, TRIM60P10Y, XPR1, LRRC4B, IGHD3OR15-3A, IGHD3OR15-3B, ADGRB2, PGM2L1, DNAJC6, ELOCP13, PSME1, VSTM2B, CAMKV, TSPY21P, MTCL1, KRTAP5-14P, ATP1A3
